Organism: Homo sapiens
Source: Harmonizome dataset GO Biological Process Annotations 2025
Set type: biological process
Association: gene-biological process associations from curated gene annotations
Measurement: association by literature curation

Genes (14):
PPIF RIPK3 ATG9B PGAM5 RIPK1 CYLD IPMK FASLG TRPM7 MLKL ITPK1 ATG9A ALKBH7 NINJ1

Gene list: programmed necrotic cell death
A necrotic cell death process that results from the activation of endogenous cellular processes, such as signaling involving death domain receptors or Toll-like receptors. (Gene Ontology, GO_0097300)
Link: http://amigo.geneontology.org/amigo/term/GO:0097300
